# lymphoblastoid cell line

Organism: Homo sapiens
Source: Harmonizome dataset TISSUES Experimental Tissue Protein Expression Evidence Scores
Set type: tissue
Association: protein-tissue associations by integrating evidence from experimental studies
Measurement: association by data aggregation

Human cell line from tissue infected with Epstein-Barr virus, resembling a lymphoblast. (BRENDA Tissue and Enzyme Source Ontology, BTO_0000773)

Genes (85):
RPL30, ARHGDIB, RPL36A, EEF2, RPS13, RPS11, RPS16, RPS15, RPS19, TMA7, LDHA, RPL41, RPL27A, RPLP2, RPLP1, RPLP0, NUP210L, PCLAF, RPS15A, NPM1, RPS18, TMSB4XP8, RPS5, RPS9, RPS8,
RPL28, RPL24, RPL27, RPL23, TPT1, RPS6, RPS7, SLC25A5, RPL14, RPL11, RPL19, PLEKHA7, FAU, HNRNPA2B1, CCND3, RPS27A, RPL10A, RPL32, CALM2, RPS23, RPS21, RPS28, RPS29, TMSB4X, RPL8,
RPL9, RPL6, RPS25, RPS24, ANP32B, RPL17P9, RPL18A, SNRPD2, TRBC1, TRBC2, YBX1, UBA52, RPL37A, RPL4, RPL5, CHCHD2P9, EEF1B2, RBFOX2, RPL37, EIF1, RPS3A, KIF23, RPL39, EIF3L, LONP1,
NONO, NOP53, RACK1, B2M, H3-5, H2AZ1, TMSB10, UBB, UBC, RPL34
